antigen transcytosis by M cells in mucosal-associated lymphoid tissue
Mus musculus, Gene Ontology annotations

The process of antigen transcytosis carried out by M cells in the mucosal-associated lymphoid tissue (MALT). Transcytosis is the process of the directed movement of endocytosed material through the cell and its exocytosis from the plasma membrane at the opposite side. M cells are specialized epithelia cells with a microfold structure that are adept at moving antigens from the gut lumen to antigen presenting cells in the MALT.

Identifier: GO:0002412
Synonyms: antigen transcytosis by M cells in MALT; antigen transport by M cells in MALT; antigen transport by M cells in mucosal-associated lymphoid tissue
Parent terms: is a transcytosis; part of antigen sampling by M cells in mucosal-associated lymphoid tissue
Aspect: biological process
Evidence codes: IDA direct assay; IMP mutant phenotype

Genes annotated directly (1):
- Gp2 (glycoprotein 2 zymogen granule membrane): acts upstream of or within, IDA (occurs in M cell of gut; occurs in Peyer's patch epithelium) PMID:19907495; IMP (occurs in M cell of gut; occurs in Peyer's patch epithelium) PMID:19907495
